G protein-coupled peptide receptor activity
Sus scrofa, Gene Ontology annotations

Combining with a peptide and transmitting the signal across the membrane by activating an associated G-protein; promotes the exchange of GDP for GTP on the alpha subunit of a heterotrimeric G-protein complex.

Identifier: GO:0008528
Synonyms: G protein coupled peptide receptor activity; G-protein coupled peptide receptor activity; peptide receptor activity, G protein coupled; peptide receptor activity, G-protein coupled
Parent terms: is a peptide receptor activity; is a G protein-coupled receptor activity
Child terms with annotated genes: angiotensin receptor activity (3); urotensin II receptor activity (1); nociceptin receptor activity (1); proteinase-activated receptor activity (4); bradykinin receptor activity (2); cholecystokinin receptor activity (1); endothelin receptor activity (2); glucagon receptor activity (3); melanocortin receptor activity (6); oxytocin receptor activity (1); vasopressin receptor activity (6); neuropeptide receptor activity (47); gastrin receptor activity (1); orexin receptor activity (2); G protein-coupled enkephalin receptor activity (1); dynorphin receptor activity (1); glucagon-like peptide 1 receptor activity (1); apelin receptor activity (1); calcitonin family receptor activity (5)
Aspect: molecular function
Evidence codes: IBA biological aspect of ancestor; IEA electronic annotation

Genes annotated directly (3):
- GPR37L1 (G protein-coupled receptor 37 like 1): enables, IBA; IEA
- GPR37 (G protein-coupled receptor 37): enables, IBA; IEA
- MLNR (motilin receptor): enables, IBA; IEA

Genes annotated directly: enables, IBA (16):
- LHCGR (luteinizing hormone/choriogonadotropin receptor)
- RXFP2 (relaxin family peptide receptor 2)
- ADCYAP1R1 (ADCYAP receptor type I)
- GIPR (gastric inhibitory polypeptide receptor)
- TSHR (thyroid stimulating hormone receptor)
- VIPR2 (vasoactive intestinal peptide receptor 2)
- LTB4R2 (leukotriene B4 receptor 2)
- SCTR (secretin receptor)
- LGR6 (leucine rich repeat containing G protein-coupled receptor 6)
- VIPR1 (vasoactive intestinal peptide receptor 1)
- PTH2R (parathyroid hormone 2 receptor)
- GHRHR (growth hormone releasing hormone receptor)
- FSHR (follicle stimulating hormone receptor)
- RXFP1 (relaxin family peptide receptor 1)
- LTB4R (leukotriene B4 receptor)
- CRHR1 (corticotropin releasing hormone receptor 1)

Genes annotated directly: enables, IEA (8):
- APLNR (apelin receptor)
- BRS3 (bombesin receptor subtype 3)
- GLP1R (glucagon like peptide 1 receptor)
- GPR171 (G protein-coupled receptor 171)
- GRPR (gastrin releasing peptide receptor)
- KISS1R (KISS1 receptor)
- NMBR (neuromedin B receptor)
- S1PR2 (sphingosine-1-phosphate receptor 2)

Further genes annotated to more specific terms (74):
A0A286ZZS9, AGTR1, AGTR2, AVPR1A, AVPR1B, AVPR2, BDKRB1, BDKRB2, CALCR, CALCRL, CCKAR, CCKBR, CYSLTR1, CYSLTR2, EDNRA, EDNRB, F1SG22, F2R, F2RL1, F2RL2, F2RL3, GAL, GALR1, GALR2, GALR3,
GCGR, GLP2R, GPR139, GPR83, HCRTR1, HCRTR2, LOC100517462, MAS1, MC1R, MC2R, MC3R, MC4R, MC5R, MCHR2, NLRP6, NMUR1, NMUR2, NPBWR1, NPBWR2, NPFFR1, NPFFR2, NPSR1, NPY1R, NPY2R, NPY4R,
NPY5R, NTSR1, NTSR2, OPRD1, OPRK1, OPRL1, OPRM1, OXTR, PRLHR, PROKR1, PROKR2, QRFPR, RAMP1, RAMP2, RAMP3, RXFP3, SSTR1, SSTR2, SSTR3, SSTR5, TACR1, TACR2, TACR3, UTS2R
